# eosinophilic esophagitis

Organism: Homo sapiens
Source: Alliance of Genome Resources disease annotations
Evidence codes: IAGP association of genotype and phenotype; IDA direct assay; IEP expression pattern

An esophagitis characterized by inflammation involving eosinophils located in esophagus.

Associated genes (8):
- ANG (angiogenin): marker, IEP PMID:22331014
- ANKRD27 (ankyrin repeat domain 27): implicated, IAGP PMID:25407941
- CAPN14 (calpain 14): implicated, IAGP PMID:25407941 | marker, IEP PMID:25017104
- CCL26 (C-C motif chemokine ligand 26): implicated, IDA PMID:18844613 | marker, IEP PMID:24704289
- CD40LG (CD40 ligand): marker, IEP PMID:21211656
- CYP2C19 (cytochrome P450 family 2 subfamily C member 19): implicated, IAGP PMID:26416193
- PECAM1 (platelet and endothelial cell adhesion molecule 1): marker, IEP PMID:22331014
- TGFB1 (transforming growth factor beta 1): implicated, IDA PMID:24486052

Identifier: DOID:13922
Synonyms: EE; EOE1; EOE2; Eosinophilic Chronic Esophagitides; Eosinophilic Chronic Esophagitis; Eosinophilic Esophagitides
Parent terms: is a esophagitis; is a Eosinophilia; is a Immediate Hypersensitivity
